GO term: UMP biosynthetic process
Species: Escherichia coli K-12
Database: Gene Ontology annotations
Description: The chemical reactions and pathways resulting in the formation of UMP, uridine monophosphate.
Identifier: GO:0006222
Synonyms: UMP anabolism; UMP biosynthesis; UMP formation; UMP synthesis
Parent terms: is a pyrimidine ribonucleoside monophosphate biosynthetic process; is a pyrimidine ribonucleotide biosynthetic process; is a UMP metabolic process
Child terms with annotated genes: 'de novo' UMP biosynthetic process (7); UMP salvage (3)
Aspect: biological process
Evidence codes: IEA electronic annotation

Genes annotated directly (1):
- pyrD (dihydroorotate dehydrogenase, type 2): involved in, IEA

Further genes annotated to more specific terms (9):
pyrE carB carA udk udp pyrB pyrF pyrC upp
